Organism: Caenorhabditis elegans
Source: WormBase anatomy annotations

Genes expressed here (3):
- elt-6 (Transcription factor elt-6): WBPaper00004833
- egl-18 (Putative transcription factor egl-18): WBPaper00004833
- hcp-3 (Histone H3-like centromeric protein hcp-3): uncertain, WBPaper00005281

Genes expressed here: WBPaper00040986 (5):
myrf-2, fkh-4, alr-1, R144.3, rad-54.L2

Structure: ABaraaaapp
embryonic cell
Identifier: WBbt:0006111
Parent terms: is a apoptotic cell; is a embryonic cell
